Organism: Homo sapiens
Source: Harmonizome dataset Pathway Commons Protein-Protein Interactions
Set type: interacting protein
Association: protein-protein associations from low-throughput or high-throughput protein-protein interaction data
Measurement: association by data aggregation

Genes (186):
ATAD3B, ATP5F1A, AZI2, ACTB, MAPK9, TANK, PTK2B, LYN, PRKD2, DOK2, ACVR1, MELK, TNIK, GSK3A, RIPK2, TESK2, PAK4, BRD4, PRKCD, HRNR, TAF1, TNK1, DCTPP1, HCK, G3BP1,
CSNK2A1, PDHA1, MAP3K2, PRKAB2, HNF4A, CSNK1D, CDK2, MAP3K11, GSK3B, PRKCA, DCK, CSNK2B, ANP32A, ANAPC7, CSNK1G3, ATF2, AAK1, CLK1, GAK, CAMK2B, ACVR2B, CAMK2D, SLK, TGFBR1, CSK,
ALPK3, SEC16A, CAD, CDK12, NEK11, TUBA1B, UBC, AFF4, KIT, HIPK1, LIMK1, ATP5F1C, ARAF, NQO2, TMEM94, RPS6KA2, ACTN4, EPHB1, TEC, BMP2K, AP2A1, SIK2, CSNK2A2, CCNH, ALDOA,
FER, JAK1, PTPN18, COQ8A, TAOK3, SRC, CDK5, PEX5, TBK1, MYC, JAK2, SACK1A, CDK9, MAP3K3, MAPK1, ACVR1B, DDR1, RPS6KA1, PDPK1, CDK13, MARK3, TNK2, CDK7, AP2M1, ULK3,
FYN, DOK1, MAX, PLK4, ADCK1, ATP5F1B, MAP3K4, YES1, AP2B1, AURKB, MAP4K2, SMURF2, MARK4, SSB, ADK, MAPK6, GAPVD1, PKN1, EIF2AK4, BRD3, EIF2AK1, HSP90AB1, MARK2, TYK2, PDE4A,
MAP4K5, CSNK1A1, ADAM28, STK16, FRYL, SRRM2, NTRK1, MARK1, TAOK1, PRKAB1, MNAT1, ABL2, TNFRSF14, MTOR, EIF3J, EPHB2, EPHB4, ANXA2, ANAPC5, AURKA, CAMKK2, BRAF, CAMK2G, SYK, PRKAA1,
GFPT1, PRKCQ, MLLT1, INPPL1, GRAMD1A, TBKBP1, MAPK14, TMX1, DYRK1A, MAP2K2, WEE1, PTK2, CSNK1E, PKN3, AHRR, NCK2, TTN, MAPK3, SIK3, SHC1, CDK1, RPS6KA3, PRKDC, NEK9, BTK,
FGFR1, PKMYT1, PIP4K2C, NLK, LSM14A, SPEG, HNRNPU, PRKCB, C2CD5, LIMK2, BMPR1A

Gene set: ACOX3
acyl-CoA oxidase 3, pristanoyl. Acyl-Coenzyme A oxidase 3 also know as pristanoyl -CoA oxidase (ACOX3)is involved in the desaturation of 2-methyl branched fatty acids in peroxisomes. Unlike the rat homolog, the human gene is expressed in very low amounts in liver such that its mRNA was undetectable by routine Northern-blot analysis or its product by immunoblotting or by enzyme activity measurements. However the human cDNA encoding a 700 amino acid protein with a peroxisomal targeting C-terminal tripeptide S-K-L was isolated and is thought to be expressed under special conditions such as specific developmental stages or in a tissue specific manner in tissues that have not yet been examined. [provided by RefSeq, Jul 2008] (NCBI Entrez Gene Database, 8310)
Link: http://www.ncbi.nlm.nih.gov/gene/8310
